Organism: Mus musculus
Source: miEAA, GO Annotations indirect mature

microRNAs (11):
mmu-miR-3069-5p mmu-miR-466i-3p mmu-miR-329-3p mmu-miR-362-5p mmu-miR-1958 mmu-miR-340-5p mmu-miR-124-3p mmu-miR-1264-3p mmu-miR-5134-5p mmu-miR-125b-5p mmu-miR-362-3p

microRNA set: midbody abscission (GO:0061952)
